PIK3C3
Homo sapiens, Harmonizome dataset Pathway Commons Protein-Protein Interactions

phosphatidylinositol 3-kinase, catalytic subunit type 3.  (NCBI Entrez Gene Database, 5289)

Link: http://www.ncbi.nlm.nih.gov/gene/5289
Set type: interacting protein
Association: protein-protein associations from low-throughput or high-throughput protein-protein interaction data
Measurement: association by data aggregation

Genes (160):
AFG3L2, RPF2, PRKCE, EIF5B, CDK1, MYH10, EIF3B, NRBF2, RGPD4, BECN1, PRMT5, AKT3, CLPB, SPRY1, PRKCI, NUP160, BRCC3, UVRAG, PURB, RBSN, HSPA1B, PRKDC, PRKD2, KIF5B, PRKCG,
KRAS, MYL12B, HSPA5, NRAS, SPRY2, GYG1, USP10, TGFBRAP1, SRP72, IMMT, UBC, TP53BP2, RUBCNL, ATG12, AKT2, EPHB1, KIF1B, WIPI1, CD28, MRAS, RNF2, TBC1D7, FAM120A, YWHAG, TOP2B,
PDGFRB, TFCP2, SLC27A4, ANGPT1, VEGFA, MYL6, RAB5A, USP11, TRABD, MYH9, SUMO1, ATG3, EPHB2, PRKN, PRKD1, CLPTM1L, EDARADD, SPRY4, RRAS, HSP90AA1, TRIM28, IQGAP2, VPS33A, PRKCH, PTK2,
SH3GLB1, PRKCQ, EIF3G, ZWINT, GSPT1, ACSL4, CD5, TEK, SMC1A, KRIT1, EPHB3, BCL2, KDR, ZNF768, PITPNA, BECN2, HRAS, WDR82, PTK2B, PDGFA, PTOV1, PRKCA, ATG16L1, ATG14, CD86,
PDGFD, DBN1, PRKCD, EFNB2, NSF, PASK, CALM1, PDPK1, DFFA, RPS27L, EGFR, PIK3CG, RUBCN, HSD17B12, EFNB1, PRKD3, PRKCZ, PIK3R4, SMC3, TSC1, SF3A1, PRKCB, ATG5, HNF4A, GABARAP,
PDGFC, MYH1, CDK5, CDC42EP1, AMBRA1, PTPRA, ATG7, EXOC8, MAP1LC3C, GABARAPL2, SPTLC1, PDGFRA, TUBAL3, DACT1, SPRY3, PDGFB, AGL, PPP2R2D, TECPR1, TCOF1, SEH1L, CD80, CPNE7, RRAS2, WDR6,
F7, EXOC2, DZIP3, RB1CC1, AKT1, VPS18, HECTD1, TP63, SH3GLB2, GYS1
